Organism: Danio rerio
Source: Alliance of Genome Resources curated wild-type expression
Aspect: zebrafish anatomy

Genes expressed here (48):
- buc (bucky ball): (Adult, RT-PCR) PMID:19249209
- ccnb1 (cyclin B1): (Adult, RNA in situ) PMID:24735541; (Adult, RT-PCR) PMID:19175933
- dazl (deleted in azoospermia like): (Adult, RNA in situ) PMID:18582455
- ddx4 (DEAD-box helicase 4): (Adult, RT-PCR) PMID:19249209
- esr2a (estrogen receptor 2a): (Adult, RNA in situ) PMID:21199655
- foxr1 (forkhead box R1): (Adult, expression assay) PMID:30155373
- fshr (follicle stimulating hormone receptor): (Adult, RT-PCR) PMID:27580802
- gdf9 (growth differentiation factor 9): (Adult, RT-PCR) PMID:24967841
- igf2bp3 (insulin like growth factor 2 mRNA binding protein 3): (Adult, immunohistochemistry) PMID:24735541
- igfbp2a (insulin like growth factor binding protein 2a): (Adult, RT-PCR) PMID:31170402
- lhcgr (luteinizing hormone/choriogonadotropin receptor): (Adult, RT-PCR) PMID:27580802
- nfr (notochord formation related): (Adult, RT-PCR) PMID:19688271
- npm2a (nucleophosmin/nucleoplasmin, 2a): (Adult, RT-PCR) PMID:30419815
- npm2b (nucleophosmin/nucleoplasmin, 2b): (Adult, RT-PCR) PMID:30419815; (Juvenile:Days 45-89, western) PMID:25009208
- nppc (natriuretic peptide C): (Adult, RT-PCR) PMID:29574150
- npr2 (natriuretic peptide receptor 2): (Adult, RT-PCR) PMID:29574150
- org (oogenesis-related gene): (Adult, RT-PCR) PMID:18817964
- paqr7b (progestin and adipoQ receptor family member VII, b): (Juvenile:Days 45-89, immunohistochemistry) PMID:19773085; (Juvenile:Days 45-89, western) PMID:19773085; 1 more
- paqr8 (progestin and adipoQ receptor family member VIII): (Juvenile:Days 45-89, western) PMID:19773085; (Juvenile:Days 45-89, immunohistochemistry) PMID:19773085; 1 more
- pcgf5a (polycomb group ring finger 5a): (Adult, RNA in situ) PMID:29985950
- pcgf5b (polycomb group ring finger 5b): (Adult, RNA in situ) PMID:29985950
- pde3a (phosphodiesterase 3A, cGMP-inhibited): (Adult, RT-PCR) PMID:29574150
- pde3b (phosphodiesterase 3B): (Adult, RT-PCR) PMID:29574150
- pde4a (phosphodiesterase 4A, cAMP-specific): (Adult, RT-PCR) PMID:29574150
- pde4ba (phosphodiesterase 4B, cAMP-specific a): (Adult, RT-PCR) PMID:29574150
- pglyrp2 (peptidoglycan recognition protein 2): (Adult, immunohistochemistry) PMID:17892854
- pglyrp5 (peptidoglycan recognition protein 5): (Adult, RNA in situ) PMID:17892854; (Adult, immunohistochemistry) PMID:17892854
- pglyrp6 (peptidoglycan recognition protein 6): (Adult, immunohistochemistry) PMID:17892854
- pgrmc1 (progesterone receptor membrane component 1): (Adult, RT-PCR) PMID:30319543; (Adult, RNA in situ) PMID:25720537
- pgrmc2 (progesterone receptor membrane component 2): (Adult, RT-PCR) PMID:31301284
- rbbp4 (retinoblastoma binding protein 4): (Adult, RNA in situ) PMID:29985950
- rnf2 (ring finger protein 2): (Adult, RNA in situ) PMID:29985950
- ror1 (receptor tyrosine kinase-like orphan receptor 1): (Adult, RT-PCR) PMID:30242697
- rp2 (RP2 activator of ARL3 GTPase): (Adult, RT-PCR) PMID:26134862
- slbp2 (stem-loop binding protein 2): (Adult, western) PMID:30185624
- slc39a9 (solute carrier family 39 member 9): (Adult, western) PMID:32973303; (Adult, RT-PCR) PMID:32973303
- socs1a (suppressor of cytokine signaling 1a): (Adult, RT-PCR) PMID:21421851
- spsb1 (splA/ryanodine receptor domain and SOCS box containing 1): (Adult, RT-PCR) PMID:19184407
- spsb4a (splA/ryanodine receptor domain and SOCS box containing 4a): (Adult, RT-PCR) PMID:19184407
- tac3a (tachykinin precursor 3a): (Adult, RT-PCR) PMID:27580802
- tac3b (tachykinin precursor 3b): (Adult, RT-PCR) PMID:27580802
- tacr3l (tachykinin receptor 3-like): (Adult, RT-PCR) PMID:27580802
- tefa (TEF transcription factor, PAR bZIP family member a): (Adult, RT-PCR) PMID:9434145
- tsga10 (testis specific, 10): (Juvenile:Days 45-89, RNA in situ) PMID:32149372
- tubg1 (tubulin, gamma 1): (Adult, RNA in situ) PMID:18243062
- wnt5a (wingless-type MMTV integration site family, member 5a): (Adult, RT-PCR) PMID:30242697
- zfyve26 (zinc finger, FYVE domain containing 26): (Adult, RT-PCR) PMID:24967841
- zgc:113210 (zgc:113210): (Adult, RT-PCR) PMID:19693699

Structure: oocyte stage V
Oocyte part of stage V ovarian follicle.
Identifier: ZFA:0001569
Synonyms: mature egg; unactivated egg
Parent terms: is a oocyte
